Organism: Homo sapiens
Source: ChEA3 tissue library, all tissues
Content: genes co-expressed with the factor in samples of this tissue

Co-expressed genes (300):
LYL1, P2RX1, TALDO1, MPP1, GYPC, TSPAN32, UNC13D, FERMT3, FAM117A, TAL1, CBFA2T3, GFI1B, PRSS57, TBXAS1, R3HDM4, CAT, KLF1, GATA2, ICAM3, NCF4, VSIR, DOK3, STXBP2, ARHGDIB, HHEX,
SERPINB1, HBQ1, SLC39A3, PIM1, GMPR, HEMGN, SELL, GPSM3, C19orf38, KEL, CCND3, RAC2, PADI4, C11orf21, HSH2D, LMO2, RAB37, YPEL3, FLOT2, IFITM2, STAT5B, SHKBP1, TREML2, EPB42, TAGLN2,
PRAM1, B3GNT8, BTK, OR2W3, MACROH2A1, LRRC25, ITGA2B, ZFP36L2, ABTB1, FAM30B, S1PR4, XK, NCOA4, DPEP2, FPR1, RHAG, WAS, UROD, MFNG, PHOSPHO1, CFP, OAZ1, MSRB1, CEACAM3, GATA1,
RASGRP4, DMTN, CD34, STAT5A, ICAM2, SPN, CXCR1, MBOAT7, GMFG, VAMP8, SYK, RHOG, FAM30C, ATG16L2, NFAM1, SLC25A37, HBA1, ANK1, ARRB2, HLA-E, MYO1F, BLVRB, SMIM1, OSBP2, FKBP8,
FES, TESC, MAX, FUT7, ARHGAP9, ADGRG3, ARMH1, LIMD2, NT5M, SIPA1, TNFRSF10C, RGS14, RIN3, DEF6, ARPC1B, HBM, UBA7, FLI1, LILRA2, SMAP2, FBXO7, HMBS, ADIPOR1, SELPLG, RASSF1,
MMP25, PSTPIP2, SLC25A39, CYTL1, HCG27, FRAT1, RGS19, CSF2RB, GP1BB, INKA1, AIF1, SPI1, P2RY13, PTPN6, CARD19, SIGLEC5, CEACAM4, HPS1, CPPED1, STING1, TMEM91, RILP, ADAM8, NCF1B, LSP1,
RGL4, CXCR2, HBA2, PTGS1, APBB1IP, TMEM140, HBB, NADK, LILRB3, PROK2, ACAP1, LINGO3, FGD3, INPP5D, THEMIS2, SIGLEC14, DYTN, PLCB2, GYPA, TRIM10, HRH2, SIRPB1, FAM157A, CSF3R, ABCA7,
SLFN14, PARVG, LYN, HBBP1, AC018755.18, EVI2B, SLC40A1, BIN2, SIRPB2, RP4-669L17.8, CHST13, STK40, CNPPD1, FECH, ERMAP, CD244, CNPY3, RP11-420K14.2, PYCARD, RASGRP2, GLT1D1, HCLS1, NMNAT3, NMI, GRAP2,
APOBR, ARHGAP45, FPR2, GRK6, WIPF1, ADGRE5, TMEM71, LILRA6, NCF1, SPINK2, RAB32, TANGO2, RBM38, PTPN18, CD37, ZDHHC18, COMMD7, LAMTOR1, HCK, ARHGAP4, ARHGAP25, BST1, STRADB, TSPO2, NATD1,
FMNL1, RIPOR3, LILRA1, PNRC1, ZFAND2B, ICAM4, TIPE2, MPIG6B, DOK1, YIF1B, RPS6KA1, JAML, MNDA, LAPTM5, UBAC1, PSMB10, VNN2, CORO1A, IQGAP2, RNF166, PRSS21, RNASET2, ALOX5, TRPC2, ACSS1,
CYTH4, EMID1, RNF130, MYB, SH2D3C, RNF149, MFSD2B, SCARF1, S100A9, ZYX, CLEC12A, LYSMD2, ARHGAP30, HBG2, UCP2, RCSD1, MAF1, FCHO1, C3orf80, LLNLF-173C4.2, CALHM6, EIF2AK1, IGHJ2P, PTAFR, PIK3CG,
TRIM58, SCAND1, ORAI1, IL17RA, FGR, SEPTIN6, PLEK, CCDC88B, AHSP, GSTK1, SLC10A3, BORCS6, PPM1F, EGFL7, CYBA, SHARPIN, FCGR3B, NBEAL2, VASP, MPL, FFAR2, ABO, MARCHF2, DYSF, GNA15

Transcription factor: NFE2 (nuclear factor, erythroid 2)
